Organism: Homo sapiens
Source: DisGeNET, all sources
Class: Neoplastic Process

Score below 0.1, mostly text-mined (9):
- BRCA2 (BRCA2 DNA repair associated)
- CTSD (cathepsin D)
- HGF (hepatocyte growth factor)
- ITGA5 (integrin subunit alpha 5)
- NME1 (NME/NM23 nucleoside diphosphate kinase 1)
- ABCB1 (ATP binding cassette subfamily B member 1)
- TP53 (tumor protein p53)
- TP73 (tumor protein p73)
- ARHGAP24 (Rho GTPase activating protein 24)

Disease: Ovarian cancer stage III
UMLS: C0278687
